negative regulation of apoptotic process (GO:0043066)
Gallus gallus, miEAA, GO Annotations indirect mature

microRNAs (1):
- gga-miR-16-5p
